Organism: Homo sapiens
Source: ChEA3 tissue library, all tissues
Content: genes co-expressed with the factor in samples of this tissue

Co-expressed genes (300):
SLC4A5, RPSAP57, ZC3H12C, BTBD10P1, FAM90A2P, RP11-174N3.4, DRD4, FNTA, LHFPL4, FAM32A, CDK14, TMEM59L, SLITRK4, TCEAL2, GOLGA7B, KIF5C, CTNNBIP1, GCC1, NAP1L5, NPIPB7, TP73, THRAP3, NEXMIF, RTF1, ELK1,
DCC, RMND1, CATSPER3, NDUFS5, ADAM21P1, UCHL1, SBK1, NRG2, CPEB3, BOLA1, NKTR, MAP1B, ALG14, RGS7BP, ZDHHC22, AC073464.11, RS1, BARHL2, TNFSF14, INAFM1, ARHGEF9, RPL23AP65, DPYSL4, GPR149, UNCX,
RASAL2, ISLR2, RNF5, DDX50P1, GLI4, LHX2, RPS26P4, CDH18, LHX5, PCDH10, ARL3, APLP1, MDGA2, PDE6B, GPRIN1, MAB21L3, CALY, METTL26, AC005017.2, PCBP4, KIF3A, PCDHB9, ZNF706, ARMC5, RP11-302F12.1,
NSD3, PCDH20, PWP1, CABLES2, JPH3, LY6H, CELF5, MAP6, AKAP6, MAPT, MTND4LP1, KLC1, ZFHX4, GAP43, ZEB2, STMN4, TUBB3, PPM1L, SPAG17, TTC9B, EMX2, BLCAP, NICOL1, ELAVL3, SRRM4,
KIAA1549, NALF1, CASTOR3P, TUBA1A, GPC2, CELF4, L1CAM, PDIA2, RP11-185N2.1, MORN4, SLIT1, GAL3ST4, PTH2, TUBB2A, CES2, DDAH2, INA, NACAD, CNTNAP2, KLHDC9, TUBB2B, ATCAY, GDAP1L1, KCNH8, RP11-159D12.5,
STMN2, ERH, IGSF3, ANKS1B, RP11-142L4.3, ANKRD11, C9orf153, RPS20P2, NSG2, PSD2, KDM4B, CHTOP, AKT3, PPIAP13, ZBTB7C, CELF3, KB-1247B1.1, HEXD, CHRNA4, NFASC, YPEL4, SEZ6L2, RPL35P5, BTBD6, PALM3,
GRAMD4, CEND1, RP11-478C6.4, CCNI, CNGB1, DZIP3, SPEN, PCNX4, MBD4, ELAVL4, INSM2, PTPRN2, ZNF688, ELFN1, NDRG4, TMEM35A, FXYD6, AC073657.1, RP11-74M13.4, GPR153, TTC3, CDK5R2, PPP2R5B, FIMP1, NKAIN4,
MARK4, ZNF579, THNSL2, SUPT20H, ENO2, GNG3, STMN3, SVOP, LHX1, NGRN, ARHGEF7, CNIH2, RSPO3, AC005176.2, C2CD4C, NDE1, CDYL2, TAGLN3, TMEM163, ADGRG1, GARIN2, NDST3, NEURL2, RTN1, MATCAP1,
JHY, MLLT11, DMWD, LINGO1, PTPN5, SLC17A6, PSD3, IGSF21, MYT1L, TIMM44, PCP4L1, AC069154.4, PCDHA13, GNG8, PPFIA2, APBB1, ZDHHC11, NAV1, DENND6B, SPEG, MANEAL, NYAP1, RP11-415K20.1, HNRNPKP3, SNAPC3,
RUFY3, PKNOX1, PTMAP1, SCN3B, DRAXIN, SMDT1, RIPOR1, SLC27A3, MYT1, FSCN3, CRMP1, EOMES, APC2, NPIPA3, ARMC12, TERF2IP, KIAA0408, MEX3A, NPIPB4, CNRIP1, DNER, PTPRO, CLASP2, PPIL4, TCEAL7,
CARHSP1, BAALC, UCN, ZSCAN1, MCF2L2, NDN, EIF1B, REEP2, AC079150.2, UBE2R2, INSM1, NOVA2, SYT1, CTD-2272G21.2, PPARGC1B, NPM1P40, RPS15AP38, BRD3, AL645728.1, MTURN, ZNF576, MPP3, ACSL6, DUSP8, LUC7L,
ULBP1, CDKN2D, TRIM67, RP11-3J10.7, AC243756.1, ADGRA3, ACTG1P17, LRRTM2, MAGEF1, C8orf44, HNRNPA1P40, FAM171A2, ZSCAN18, NOVA1, PAK1, RP4-800G7.1, GPR137C, SYT5, JPT1, GNG4, FAM241B, EIF5AP2, ANKRD13B, RCAN2, WSB1

Transcription factor: TBR1 (T-box brain transcription factor 1)
